Disease: Toxic multinodular goiter
Species: Homo sapiens
Database: DisGeNET, all sources
UMLS: C0154143
Class: Disease or Syndrome

Score 0.1 to 0.3 (3):
CACNA1S GABRA3 KCNJ18

Score below 0.1, mostly text-mined (4):
TSHR, GNAS, THRB, TTN
